Organism: Macaca mulatta
Source: Gene Ontology annotations
Aspect: biological process
Evidence codes: IEA electronic annotation

Genes annotated directly: involved in, IEA (5):
PAX8, WT1, LHCGR, SLC5A5, NSMF

Further genes annotated to more specific terms (4):
- EDN1 (endothelin 1)
- EDNRA (endothelin receptor type A)
- FSHR (follicle stimulating hormone receptor)
- NOTCH1 (notch receptor 1)

GO term: cellular response to gonadotropin stimulus
Any process that results in a change in state or activity of a cell (in terms of movement, secretion, enzyme production, gene expression, etc.) as a result of a gonadotropin stimulus.
Identifier: GO:0071371
Synonyms: cellular response to gonadotrophin stimulus
Parent terms: is a cellular response to hormone stimulus; is a response to gonadotropin
Child terms with annotated genes: cellular response to human chorionic gonadotropin stimulus (2); cellular response to follicle-stimulating hormone stimulus (4); cellular response to luteinizing hormone stimulus (3)
